# cytosol (part 2 of 4)

Organism: Homo sapiens
Source: Gene Ontology annotations
Aspect: cellular component
Evidence codes: EXP inferred from experiment; HDA high-throughput direct assay; IBA biological aspect of ancestor; IC inferred by curator; IDA direct assay; IEA electronic annotation; IGI genetic interaction; IMP mutant phenotype; IPI physical interaction; ISS sequence or structural similarity; NAS non-traceable author statement; TAS traceable author statement

The part of the cytoplasm that does not contain organelles but which does contain other particulate matter, such as protein complexes.

Genes annotated directly, continued:
- NOL3: located in, IDA; TAS PMID:10196175
- MAPK7 (mitogen-activated protein kinase 7): located in, IDA; IDA PMID:23043106; TAS; IEA
- MAP2: located in, ISS (part of brain)
- CTSG: located in, IDA PMID:29077095; TAS; IEA
- RPS19: located in, IDA PMID:11716516; TAS
- GART: is active in, IDA PMID:2183217; IBA; IEA | located in, IDA PMID:2183217; TAS
- TSC2: located in, IDA; IDA PMID:10585443; IDA PMID:24529379; TAS; 1 more
- XRCC4: located in, IDA PMID:9259561
- NIBAN2: located in, IDA; IDA PMID:21148485; IEA
- SRC: located in, IDA PMID:19767770; TAS; IEA
- TDO2: located in, IDA PMID:29959909; TAS; IEA
- IFI35: located in, IDA; IDA PMID:10779520; IDA PMID:10950963; TAS
- DNAJA1: is active in, IBA | located in, IDA; IDA PMID:21231916; TAS
- QARS1: is active in, IBA | located in, IDA; IDA PMID:19289464; TAS; IEA
- ANKRD28: located in, IDA PMID:35512830; TAS; IEA
- ALOX12 (arachidonate 12-lipoxygenase, 12S type): is active in, IBA; IEA | located in, IDA; IDA PMID:15107407; IDA PMID:8912711; TAS; 1 more
- SNRPB: located in, IDA PMID:18984161; TAS; IEA
- BAD: located in, IDA PMID:20700721; TAS
- DUSP7: is active in, IBA | located in, IDA PMID:9788880; TAS
- GEMIN2: located in, IDA PMID:18984161; TAS
- KLHL3 (kelch like family member 3): is active in, IBA | located in, IDA PMID:22406640; TAS; IEA
- MDH1: is active in, IBA; IEA | located in, IDA; TAS PMID:8786100; TAS; IEA
- VPS4A: located in, IDA PMID:10637304; TAS
- GLTP (glycolipid transfer protein): is active in, IDA PMID:17980653; IBA | located in, IDA; IDA PMID:15901739; IDA PMID:17980653; TAS
- ANXA9: located in, IDA PMID:12832069
- ALDH3A1: is active in, IDA PMID:12706498; IDA PMID:12943535 | located in, IDA; TAS; ISS; IEA
- EZR: located in, IDA PMID:9852149; TAS
- RRM2: is active in, IBA | located in, IDA; IDA PMID:18997010; TAS
- PKHD1L1: located in, TAS PMID:21208571
- MAP3K8: located in, IDA; TAS PMID:8226782; TAS
- COASY: is active in, IDA PMID:40925986 | located in, IEA
- NADK: is active in, IBA; IEA | located in, TAS PMID:11594753; TAS
- KPNA6 (karyopherin subunit alpha 6): located in, NAS PMID:20818336; TAS
- GPX4: located in, IDA PMID:11115402; TAS; IEA
- GLUL: located in, IDA PMID:30158707; IDA PMID:36289327; TAS; IEA
- DDX20: located in, IDA; IDA PMID:18984161; IDA PMID:20513430; TAS
- POU5F1: located in, IDA; IDA PMID:18000303
- MEN1: located in, IDA PMID:14508515; TAS
- PFKL: located in, HDA PMID:16780588; TAS; IEA
- CORO1B (coronin 1B): located in, IDA; IDA (part of vascular associated smooth muscle cell) PMID:22619279
- USP7: is active in, IBA | located in, IDA; IDA PMID:11279055; IDA PMID:26365382; TAS
- MIEN1: is active in, IBA | located in, IDA; IDA PMID:21628459; IEA
- DEFB130A: located in, IDA (part of M1 macrophage) PMID:28181499
- TNFRSF25: located in, NAS PMID:9114039
- NAA50: located in, IDA PMID:27422821
- SH3RF1: is active in, IBA | located in, IDA PMID:21586138
- SCLY: located in, TAS PMID:10692412; TAS; IEA
- RASSF9 (Ras association domain family member 9): is active in, IBA | located in, IDA PMID:9837933; IEA
- INPP5K: located in, IDA PMID:10753883; IDA PMID:21712384; TAS
- TRMT2A: is active in, TAS PMID:31361898 | located in, IEA
- RGS7: located in, IDA; IDA PMID:10521509; IEA
- MAD2L1: located in, IDA PMID:18981471; TAS
- RASGRP4: located in, IDA; IDA PMID:11956218; TAS
- PRKCI: located in, IDA; IDA PMID:11257119; IDA PMID:21419810; TAS
- SYK: located in, IC PMID:8163536; TAS; IEA
- PPIP5K2: is active in, IBA | located in, IDA PMID:17690096; TAS; ISS; IEA
- ABL1: located in, IDA PMID:11120811; TAS; IEA
- PDCD4: is active in, IBA | located in, IDA PMID:12054647; TAS
- NUDT14: is active in, ISS | located in, TAS; IEA
- STXBP3: located in, IDA; IDA PMID:18588921; TAS; IEA
- PEX19 (peroxisomal biogenesis factor 19): located in, IDA PMID:19114594; TAS
- VAMP3: located in, IDA PMID:22589474
- PDE4A: located in, IDA PMID:18095939; IDA PMID:7888306; TAS; IEA
- RRM1: located in, IDA; IDA PMID:18997010; TAS
- CTNNBIP1: is active in, IBA | located in, IDA PMID:18287330
- NOP53: located in, IDA PMID:24923447
- KYAT1: located in, IDA; TAS PMID:7883047; TAS; IEA
- NFS1: is active in, IBA | located in, IDA; IDA PMID:16527810; IDA PMID:23593335; IDA PMID:30817134; 3 more
- ARF6: is active in, IDA PMID:32103017 | located in, IDA; IDA PMID:10391955; IEA
- OAS1: is active in, IBA | located in, IDA; IDA (part of cellular response to interferon-beta) PMID:31817188; TAS
- PCBP3: located in, HDA PMID:16780588
- DNAAF11: is active in, IEA | part of, ISS
- FERMT2: located in, IDA; IDA (part of kidney epithelial cell) PMID:23723426; TAS
- ACSS2: located in, IDA; IDA PMID:28003429; IDA PMID:28552616; TAS; 1 more
- PRKN: is active in, IBA | located in, IDA; IDA PMID:19029340; IDA PMID:19229105; IDA PMID:19880420; 7 more
- METTL4 (methyltransferase 4, N6-adenosine): is active in, IBA | located in, IDA PMID:32183942; IEA
- IDE: is active in, IBA | located in, TAS PMID:10684867; IDA PMID:15285718; IDA PMID:20364150; IDA PMID:9830016; 2 more
- PRKCA: is active in, ISS (part of macrophage) | located in, IDA; IDA PMID:17983652; TAS; IEA
- HDAC3: located in, IDA; IDA PMID:21030595; IEA
- CHM: is active in, IBA | located in, IDA; IMP PMID:7957092; TAS; IEA
- FERMT1: located in, IDA PMID:17012746
- DGKQ: located in, IDA PMID:10066731; IDA PMID:22627129; IDA PMID:23091060; IEA
- XIAP: located in, IDA; TAS PMID:8654366; TAS
- DUSP3: is active in, IBA | located in, IDA PMID:12447358; IDA PMID:18505570
- EGLN1: located in, IDA; TAS PMID:8606489; TAS
- NEK2: located in, IDA PMID:17626005; TAS
- WASL: located in, IDA PMID:18388313; TAS
- AK5: is active in, IBA | located in, IDA; TAS PMID:10215863; TAS
- PEX7: is active in, IDA PMID:25538232; IBA | located in, IDA (part of skin fibroblast) PMID:11931631; TAS; IEA
- TPK1 (thiamin pyrophosphokinase 1): is active in, IBA; IEA | located in, TAS; IEA
- GLRX: located in, IDA; TAS PMID:16884690; TAS
- TACSTD2: located in, TAS PMID:10192395
- PMM2: is active in, IBA; IEA | located in, IDA; TAS; IEA
- ATP6V1G3: located in, IDA PMID:17360703; TAS; IEA
- EXOSC1: located in, IDA PMID:20531386; TAS
- PRICKLE1: located in, IDA; IDA PMID:14645515; IDA PMID:18922795; TAS; 1 more
- PSMA7: located in, NAS PMID:12032076; TAS; IEA
- EEF1E1: located in, IDA; IDA PMID:19289464; TAS; IEA
- HSPA2 (heat shock protein family A (Hsp70) member 2): is active in, IBA | located in, IDA PMID:21231916
- GSTZ1: is active in, IDA PMID:20884751 | located in, TAS
- YWHAE: located in, IDA; IDA PMID:31906564; TAS
- ALOX15B: located in, IDA; IDA PMID:10542053; IDA PMID:12704195; TAS; 1 more
- FBXO7 (F-box protein 7): located in, IDA; IDA PMID:18495667; IDA PMID:23933751; TAS; 1 more
- OTOF: located in, TAS PMID:10192385; TAS
- HSPA4: is active in, IBA | located in, IDA PMID:21231916
- PEX5: is active in, IDA PMID:16314507; IDA PMID:25538232; IBA | located in, IDA; IDA PMID:11336669; IDA PMID:7719337; TAS; 1 more
- MAP2K1 (mitogen-activated protein kinase kinase 1): located in, IDA; TAS PMID:19565474; TAS
- CRYL1: is active in, IEA | located in, TAS; ISS
- PBXIP1: located in, IDA PMID:10825160
- CEP89: located in, IDA; IDA PMID:23575228; TAS; IEA
- NUMA1: located in, IDA PMID:7962183; TAS; IEA
- CASP6: located in, IDA; IDA (existence overlaps erythrocyte differentiation) PMID:17167422; TAS
- PSMA6: located in, NAS PMID:12032076; TAS
- SP6: part of, IEA
- GUCY1A2: located in, IDA PMID:9742221; TAS; IEA
- PPP2R1A: is active in, IBA | located in, TAS PMID:11007961; TAS
- LRRC23 (leucine rich repeat containing 23): is active in, IBA; IEA
- NFE2L2: located in, IDA; IDA PMID:23043106; TAS; IEA
- TRIM48: located in, IDA PMID:29186683; IEA
- IKBKG: is active in, IDA PMID:11113112 | located in, IDA; TAS
- CASTOR1 (cytosolic arginine sensor for mTORC1 subunit 1): is active in, IBA | located in, IDA PMID:26972053; TAS; IEA
- PYDC1: located in, IDA PMID:12656673
- SIRT1: is active in, IDA PMID:20027304 | located in, IDA
- SERPINE2: located in, IDA PMID:19855083
- TANGO2: located in, IDA PMID:32909282
- ADCY10: located in, NAS PMID:9874775; IEA
- LHPP: is active in, IBA | located in, IDA; IDA PMID:16430861; TAS
- TRAF5: located in, IDA; IDA PMID:15121867; IEA
- AKR1B15: is active in, IBA | located in, IDA; IDA PMID:25577493; IEA
- KCTD5: located in, IDA PMID:18573101; IEA
- RAP1B: located in, IDA (part of platelet) PMID:18582561; IEA
- PDE9A: located in, IDA; HDA PMID:16780588; TAS
- PSPH: is active in, IEA | located in, IDA PMID:1965857; TAS; IEA
- MEF2C: located in, ISS (part of CA1 field of hippocampus)
- PRKCE: located in, IDA; IDA PMID:17603037; TAS; IEA
- EXOSC3: located in, IDA PMID:20531386; TAS
- PSMD8: located in, NAS PMID:12032076; TAS
- RAP1GDS1: is active in, IBA | located in, IDA; IDA PMID:24349085; IEA
- NCF1: located in, IDA PMID:2550933; IDA PMID:26514923; TAS PMID:2848318; IDA PMID:8280052; 2 more
- KPNA7: located in, NAS PMID:20818336; TAS
- CASP4: is active in, IDA PMID:23661706; IBA | located in, TAS; IEA
- BAIAP2L1: located in, IDA; IDA PMID:19366662; TAS
- HDAC1: located in, IDA PMID:18326024
- UROD (uroporphyrinogen decarboxylase): is active in, ISS; IBA | located in, IDA; TAS; IEA
- TRIM52: located in, IDA PMID:27667714; IEA
- PCBP1: is active in, IEA | located in, IDA
- PSMD13: is active in, IBA | located in, NAS PMID:12032076; TAS
- SPHK1: located in, TAS PMID:10863092; TAS
- SH3BGRL3: is active in, IBA | located in, IDA PMID:11137621; IEA
- GLI3: located in, IDA PMID:18559511; TAS
- LGALS4: located in, TAS PMID:9162064
- SRI: located in, IDA; IDA PMID:10748169
- HSPA1B: is active in, IBA | located in, IDA; IDA PMID:21231916; TAS
- MAPDA: is active in, ISS | located in, TAS; IEA
- GET4: is active in, IBA | located in, IDA PMID:20676083; NAS PMID:25535373; IDA PMID:29042515; IMP PMID:32395830; 1 more
- PTGES2: located in, IDA PMID:12835322; TAS; IEA
- WDR73: colocalizes with, IDA (existence overlaps interphase) PMID:25466283; IBA
- NEMF: located in, IDA PMID:25578875; TAS; IEA
- C1QBP (complement C1q binding protein): located in, IDA PMID:15243141; TAS
- STK39: is active in, IBA | located in, IDA; IMP PMID:10980603; ISS (part of lens of camera-type eye; part of epithelium of lens; part of brain); IEA
- TOM1L1 (target of myb1 like 1 membrane trafficking protein): located in, IDA PMID:15611048
- BAAT: located in, IDA; IDA PMID:12810727; IDA (part of skin fibroblast) PMID:17256745; IDA PMID:8034703; 2 more
- GIMAP4: is active in, IBA | located in, IDA; IDA PMID:23454188; IEA
- PSMD14: located in, NAS PMID:12032076; TAS
- PSMD11: located in, NAS PMID:12032076; TAS; IEA
- APBB3: located in, IDA; IDA PMID:12153398
- SNCA: located in, IDA PMID:24936070; IDA PMID:31034892; IDA PMID:8248242; TAS
- NME1: located in, IDA; IDA PMID:16814409; TAS
- NCF4: located in, IDA; IDA PMID:8280052; TAS; IEA
- YWHAZ: is active in, IDA PMID:35662396 | located in, IDA; TAS
- VPS29: located in, IDA; IDA PMID:11102511; TAS
- CAPN2 (calpain 2): is active in, IDA PMID:39287113 | located in, IDA; IDA (part of T cell) PMID:12150984; IDA PMID:14559243; TAS; 1 more
- NPEPPS: is active in, IDA PMID:23911349 | located in, IDA; TAS PMID:9048733; TAS; IEA
- COX19: located in, IDA; IDA PMID:23345593; IDA PMID:23676665; IEA
- ALS2: located in, IDA PMID:12837691; TAS
- NMNAT2: is active in, IEA | located in, IDA
- PSMB7: is active in, IBA | located in, IDA; NAS PMID:12032076; TAS
- ANKRD9 (ankyrin repeat domain 9): located in, IDA PMID:30293565; TAS; IEA
- SFRP1: located in, IDA PMID:14581477
- GSTT2: located in, IDA PMID:1417752; IEA
- FBXW8: is active in, IDA PMID:18498745; IEA | located in, IDA; TAS
- RSPH1: located in, HDA PMID:16780588
- EXOSC4: located in, IDA; IDA PMID:20531386; TAS
- HNMT: is active in, IDA (part of astrocyte) PMID:23505051; IEA | located in, TAS
- RPS3: located in, IDA; IDA PMID:16814409; IDA PMID:17560175; IDA PMID:18045535; 1 more
- UBE2N: located in, IDA PMID:16129784; TAS
- HTT (huntingtin): located in, IDA; IDA PMID:20515468
- AKAP5: located in, NAS PMID:22343722; TAS
- YTHDF3: located in, TAS PMID:28106072; IEA
- MYD88: located in, IDA; NAS PMID:36865541; TAS; IEA
- TOM1: located in, IDA; IDA PMID:14613930
- EXOSC2 (exosome component 2): located in, IDA PMID:20531386; TAS
- CPNE3: located in, IDA; IDA (part of neutrophil) PMID:12949241
- NCKAP1L: located in, IDA; IDA PMID:16417406; TAS
- FRMD8: located in, IDA; IDA PMID:29897333; IEA
- RACK1: is active in, IBA | located in, IDA; IMP PMID:19767770; TAS
- SERPINB6: located in, TAS PMID:8415716
- WDFY1: located in, IDA PMID:11739631
- PSMB2: is active in, IBA | located in, NAS PMID:12032076; TAS
- DDIT3: located in, TAS PMID:14685163
- PEX5L (peroxisomal biogenesis factor 5 like): is active in, IBA | located in, IDA PMID:11463335
- ID2: located in, IDA PMID:16311606
- UBE3D: is active in, IDA PMID:39032490; IBA
- STRAP: located in, IDA; IDA PMID:18984161; IDA PMID:20513430; TAS
- LPIN1: is active in, IDA PMID:29765047 | located in, IEA
- GSK3A: is active in, IDA PMID:41741634; IBA | located in, TAS PMID:11035810; TAS
- GMPS: is active in, IBA | located in, IDA; IDA PMID:8089153; TAS; IEA
- CARD19: located in, NAS PMID:15637807
- ALKBH8: located in, IDA PMID:20308323
- PRDX3: is active in, IBA | located in, IDA PMID:21850687
- OSBP: is active in, IBA | located in, IDA; IDA PMID:24209621; IDA PMID:29514919; TAS; 1 more
- GCH1: is active in, IEA | located in, IDA; IDA PMID:2463916; IDA PMID:3318829; TAS
- DESI1: located in, IDA PMID:29666234
- MAP1LC3A: located in, IDA PMID:15187094; TAS
- CAST (calpastatin): located in, IDA; IDA PMID:14559243; TAS
- PDE1B: located in, TAS; IEA | part of, IDA PMID:8855339
- KEAP1: located in, IDA; TAS PMID:17015834; TAS
- CA3: is active in, IDA PMID:18618712; IBA | located in, TAS; IEA
- CAPN1: located in, IDA; IDA (part of T cell) PMID:12150984; IDA PMID:14559243; IDA PMID:21531719; 3 more
- WAS: located in, IDA (part of neutrophil) PMID:8625410; TAS
- STK26: located in, IDA; IDA (part of intestinal epithelial cell) PMID:22797597; TAS
- CCT2: located in, IDA; NAS PMID:11532003; TAS; IEA
- PTGIR: located in, IDA (part of smooth muscle cell of the pulmonary artery) PMID:20622039
- PMVK: located in, IDA (part of liver) PMID:14729858; IDA PMID:27052676; TAS; IEA
- DARS1: is active in, IBA | located in, IDA; IDA PMID:19289464; TAS; IEA
- KPNB1: located in, IDA; NAS PMID:20818336; NAS PMID:7627554; NAS PMID:7892216; 2 more
- IMPDH2: located in, IDA; IDA PMID:31337707; TAS; IEA
- TFE3: located in, IDA PMID:24448649; IDA PMID:36608670; IEA
- RBPMS2: located in, IDA PMID:24860013
- MAP2K6: is active in, IDA PMID:9768359 | located in, IDA; IDA PMID:9768359; TAS
- PRKD1: is active in, IBA | located in, IDA; TAS PMID:10856238; TAS; ISS; 1 more
- TP53: located in, IDA; IDA PMID:14963330; IDA PMID:24101517; TAS; 1 more
- NCDN: located in, IDA; IDA PMID:23687301; ISS; IEA
- RASGRP2: located in, IDA PMID:10918068; TAS; IEA
- DDO: located in, IDA; IDA PMID:37805834; TAS; IEA
- EIF2AK1: is active in, IDA PMID:32132706; IDA PMID:32132707 | located in, IDA; TAS
- MOCS2: is active in, IBA | located in, IDA; IDA PMID:15073332; IDA PMID:26705305; TAS; 2 more
- TICAM1: located in, NAS PMID:36865541; TAS; IEA
- ALAD: is active in, ISS; IBA; IEA | located in, TAS; IEA
- ACO1: is active in, IBA | located in, IDA; IDA PMID:1281544; IDA PMID:16527810; TAS; 1 more
- AKR1A1: is active in, IBA | located in, IDA; TAS; IEA | part of, ISS
- OGT (O-linked N-acetylglucosamine (GlcNAc) transferase): located in, IDA PMID:21285374; IDA PMID:27713473; TAS PMID:9083067; TAS
- SEC16A: located in, IDA PMID:17428803; IDA PMID:21768384; TAS; IEA
- TRIM39: is active in, IBA | located in, IDA; IDA PMID:19100260; IEA
- MIR4691 (microRNA 4691): is active in, IC PMID:37403426
- DIABLO: located in, IDA PMID:28288130; TAS; IEA
- DFFA: located in, IDA; IDA PMID:22253444; IDA PMID:9108473; TAS
- CMTM3: part of, IDA PMID:28428220
- HARS1: is active in, IDA PMID:21464306; IBA | located in, IDA; TAS
- ANKRD1: located in, IDA PMID:19608030
- LDHA: located in, IDA; TAS PMID:2434947; TAS; IEA
- FOXO3: located in, IDA PMID:23640897; TAS; IEA
- FGF1: located in, IDA PMID:12746488; IEA
- KRTAP6-1: located in, HDA PMID:16780588; TAS
- DGKZ: located in, IDA PMID:22627129; IEA
- PARP1: is active in, IDA PMID:35460603 | located in, IEA
- ARFGEF1: located in, IDA; IDA PMID:10716990
- PINK1 (PTEN induced kinase 1): located in, IDA PMID:18957282; IDA PMID:19229105; IDA PMID:19880420; IDA PMID:20798600; 5 more
- DVL3: is active in, IBA | located in, IDA PMID:23109420; TAS
- WWC1: located in, IDA PMID:24682284; TAS; IEA
- QNG1: is active in, IDA PMID:36610787 | located in, TAS
- CCT8: located in, IDA; HDA PMID:16780588; TAS
- PSMA1: located in, NAS PMID:12032076; TAS; IEA
- DNAJA2: is active in, IBA | located in, IDA PMID:21231916; TAS
- TTC36: is active in, IC PMID:40274799
- KPNA3 (karyopherin subunit alpha 3): located in, NAS PMID:20818336; TAS; IEA
- DHX9: located in, IDA PMID:19029303; TAS
- PIP4K2A: located in, IDA PMID:30718367; TAS
- IDH1: is active in, IBA | located in, IDA; IDA PMID:10521434; TAS; IEA
- PSMB1: located in, NAS PMID:12032076; TAS
- SPSB2: is active in, IBA | located in, IDA PMID:21199876; TAS; IEA
- PDE6D: located in, IDA PMID:9712853; TAS; IEA
- EZHIP: located in, IDA PMID:30923826
- MAPK3: located in, TAS PMID:19565474; TAS; IEA
- URM1: located in, IC PMID:19017811; IDA PMID:22453920; TAS; IEA
- NUTF2: located in, IDA PMID:10679025; IDA PMID:7744965; IEA
- CDO1: located in, TAS PMID:12110289; TAS; IEA
- GCLM (glutamate-cysteine ligase modifier subunit): located in, NAS PMID:9895302; TAS
- PSME2 (proteasome activator subunit 2): located in, NAS PMID:12032076; TAS
- CAND2: located in, IDA PMID:12692129
- ARHGDIB: is active in, IBA | located in, IDA; IDA PMID:10802295; TAS; IEA
- BACH1: colocalizes with, HDA PMID:16780588 | located in, TAS
- SLC22A5 (solute carrier family 22 member 5): located in, ISS (part of astrocyte)
- RASAL1: located in, IDA PMID:16009725; TAS; IEA
- ADRM1: located in, IDA; NAS PMID:12032076; TAS
- RAP2B: located in, IDA (part of platelet) PMID:18582561; IEA
- PDE4D: located in, IDA PMID:9371713; TAS
- PAK2: located in, IDA; IDA (part of neutrophil) PMID:8625410; TAS
- PANK1: is active in, IBA | located in, IDA PMID:23152917; TAS; IEA
- RNF213: is active in, IDA PMID:34012115; IBA | located in, IDA; IDA PMID:30705059; TAS; IEA
- BTK (Bruton tyrosine kinase): located in, IDA; IDA PMID:17823121; TAS PMID:19290921; TAS; 1 more
- NOD1: is active in, IBA | located in, IDA PMID:31649195; TAS
- UNC119: located in, TAS PMID:9538874
- PSMC5: located in, IDA; NAS PMID:12032076; TAS
- ATG3: is active in, IBA | located in, IDA; IDA PMID:11825910; TAS
- THRA: located in, IDA PMID:19158403
- SEPSECS: is active in, IEA | located in, IPI PMID:36929010; TAS; IEA
- SOD1: is active in, TAS PMID:24026195; IBA | located in, IDA; IDA PMID:16790527; TAS
- FPGS: is active in, IBA; IEA | located in, IDA PMID:25164808; TAS PMID:7721888; TAS; IEA
- TNFRSF10A: located in, IDA PMID:22240897; IEA
- HSPA14: is active in, IBA | located in, IDA PMID:16002468; IDA PMID:21231916; IEA
- PPP3R2: located in, NAS PMID:22343722; NAS PMID:28126489
- ANKRD2: located in, IDA PMID:21737686; IEA
- CAPN10: located in, IDA PMID:16790502; ISS
- LGALS8: located in, IDA PMID:22246324; IEA
- RAB40C (RAB40C, member RAS oncogene family): located in, IDA PMID:35512830; IEA
- EXOSC5: located in, IDA PMID:20531386; TAS
- YARS1: is active in, IDA PMID:22291016 | located in, IDA; TAS
- THEM4: located in, IDA PMID:19604401; TAS
- GNE: is active in, ISS; IEA | located in, IDA; TAS; IEA
- RNF25 (ring finger protein 25): located in, IDA PMID:12748188
- AKT1: located in, IDA PMID:21045808; TAS; IEA
- AHR: located in, IDA; IDA PMID:17329248; TAS
- APPL1: located in, IDA; IDA PMID:17848569
- KLHL22 (kelch like family member 22): is active in, IBA | located in, IDA PMID:29769719; TAS; IEA
- ZNRD2: located in, EXP PMID:32170109
- PTRH2: is active in, IBA | located in, IMP (existence overlaps positive regulation of anoikis) PMID:15006356; IMP (existence overlaps positive regulation of anoikis) PMID:22952044
- RGS10: located in, IDA PMID:11443111; IEA
- KPNA4: located in, NAS PMID:20818336; TAS; IEA
- CDA: is active in, IDA PMID:7923172; IDA PMID:8812871; IBA; IEA | located in, NAS PMID:16303324; IDA PMID:9596658; TAS
- PSMB6: is active in, IBA | located in, IDA; NAS PMID:12032076; TAS
- HNRNPU: located in, IDA PMID:19029303
- LCP2: located in, IDA; IDA (part of T cell) PMID:20551903; TAS
- THOP1: is active in, IDA PMID:29183787; IBA | located in, IDA; TAS
- PSMD1: located in, NAS PMID:12032076; TAS
- ACY1 (aminoacylase 1): located in, TAS PMID:8394326; TAS
- SGSM3: located in, IDA PMID:17562788
- EP300: is active in, IDA PMID:12929931 | located in, IDA
- GSN: located in, IDA PMID:3020431; TAS
- PSMB3: is active in, IBA | located in, NAS PMID:12032076; TAS
- PTER: is active in, ISS; IEA | located in, IEA
- UBXN6: located in, IDA PMID:19275885; IDA PMID:21822278; IEA
- MCF2: located in, IDA; TAS PMID:3281159; TAS; IEA
- CTNND1: located in, IMP PMID:20123964
- PCTP: located in, NAS PMID:10542325; TAS PMID:12055623; TAS; IEA
- BCL10: is active in, IBA | located in, IDA; IDA PMID:12154360; IDA PMID:16831874; TAS; 1 more
- KARS1: located in, IDA; IDA PMID:19289464; IDA PMID:23159739; TAS; 1 more
- DGKG: located in, IDA PMID:8034597; IEA
- SOX2: located in, IDA PMID:18000303
- HSPA8: is active in, IBA | located in, IDA PMID:21231916; TAS
- HSPA5: located in, IDA PMID:22689054
- ELMO2: located in, IDA; IDA PMID:20679435; TAS; IEA
- HIF1A: located in, IDA PMID:24681946; TAS
- ABI2: located in, IDA; IDA PMID:17101133; IDA PMID:18632609
- ACAT2: located in, TAS PMID:7911016; TAS; IEA
- PSMD12 (proteasome 26S subunit, non-ATPase 12): located in, NAS PMID:12032076; TAS
- VPS25: located in, IDA PMID:17010938; TAS
- RBM38: is active in, IBA | located in, IDA; IDA PMID:17050675; IEA
- PSMA2: located in, NAS PMID:12032076; TAS
- VTA1: located in, IDA; IDA PMID:15644320; TAS
- SPG21: is active in, IBA | located in, IDA; IDA PMID:11113139; IEA
- PPP6C: located in, IDA PMID:16716191; TAS
- HSPB2: located in, TAS PMID:9490724
- STARD7 (StAR related lipid transfer domain containing 7): located in, IDA PMID:29301859; IEA
- MAPKAP1: is active in, IDA PMID:26263164 | located in, TAS; IEA
- ITGB1BP1: located in, IDA; IDA PMID:11919189
- PDE2A: is active in, IBA | located in, IDA; IDA PMID:17329248; TAS
- XPNPEP1: is active in, IDA PMID:11106490 | located in, IDA; IEA
- ANGEL1: located in, IDA PMID:23814182
- RAP1GAP: located in, IDA PMID:10476970; TAS
- SHMT1: located in, IDA; IDA PMID:17482557; TAS
- CTSD: is active in, IDA PMID:12107093
- MARS1: is active in, IBA | located in, IDA; IDA PMID:19289464; TAS; IEA
- BAG5: is active in, IBA | located in, IDA (part of cerebral cortex neuron) PMID:24510904; TAS
- DPP9: is active in, IDA PMID:15245913 | located in, IDA; IEA
- TRNT1: is active in, IDA PMID:27317422
- MMACHC: is active in, IDA PMID:23270877 | located in, IDA PMID:23270877; TAS; IEA
- PPP3CA: is active in, IBA | located in, IDA; NAS PMID:22343722; NAS PMID:28126489; TAS
- PACERR: is active in, IDA PMID:35526050
- SH3BP1: is active in, IBA | located in, IDA; IDA PMID:22891260; TAS; IEA
- SEC24C (SEC24 homolog C, COPII component): located in, IDA PMID:10075675; TAS; IEA
- CFAP298 (cilia and flagella associated protein 298): located in, IDA; HDA PMID:16780588; IEA
- VPS28: is active in, IBA | located in, IDA PMID:11134028; IEA
- GFUS: is active in, IEA | located in, IDA PMID:8910301; TAS
- PARK7: located in, IDA; IDA (part of astrocyte; part of cerebral cortex) PMID:14662519; IDA PMID:15944198; IDA PMID:19229105; 4 more
- EEF1A1: located in, IDA; IDA PMID:19158340; TAS
- ENO1: located in, IDA; IDA (part of B cell) PMID:12666133; IDA (part of macrophage) PMID:19433310; TAS
- VIM: located in, IDA PMID:21746880; TAS
- MSTO1: is active in, IDA PMID:28554942 | located in, IDA
- PRDX5: located in, IDA PMID:18262354; TAS
- FANK1: located in, IDA PMID:20978819; IEA
- NEU2: located in, IDA PMID:10561456; IDA PMID:26193330; TAS; IEA
- POLA1: located in, IDA PMID:27019227; IEA
- GEMIN8: located in, IDA; IDA PMID:18984161; TAS
- ACOT7: is active in, IBA | located in, IDA; IDA (part of brain) PMID:10578051; TAS; IEA
- DIS3 (DIS3 exosome endoribonuclease and 3'-5' exoribonuclease): located in, IDA; IDA PMID:20531386; TAS
- MAP3K7: is active in, IDA PMID:12242293 | located in, IDA; TAS
- VCP: is active in, IMP PMID:38710747; IBA | located in, IDA; IDA PMID:10855792; IDA PMID:15215856; TAS PMID:16186510; 2 more
- MVB12B: located in, IDA PMID:22232651
- MYH10: located in, IMP PMID:20603131; TAS
- NRDC (nardilysin convertase): located in, TAS PMID:12463163
- MX1: located in, IDA; HDA PMID:16780588; TAS
- CLNS1A: is active in, IBA | located in, IDA; IDA PMID:18984161; IDA PMID:21081503; TAS; 1 more
- ELAVL1: located in, IDA; IDA PMID:17632515; TAS
- MAP1S: is active in, IBA | located in, IDA; IDA PMID:12762840; IEA
- DNAJB8: located in, IDA PMID:21231916
- RGS6: located in, IDA PMID:10521509; IEA
- FABP3: is active in, IBA | located in, TAS PMID:23873799; TAS
- IRAK2: located in, NAS PMID:36865541; TAS
- GEMIN4: located in, IDA; IDA PMID:18984161; IDA PMID:20513430; TAS
- S100A8: located in, IDA; TAS PMID:22489132; TAS
- LCP1: located in, IDA PMID:17294403; IDA PMID:2111166
- CAPNS1: located in, IDA PMID:14559243; TAS
- FH: located in, IDA PMID:20231875; IEA
- PHPT1: is active in, IBA | located in, IDA PMID:20501872
- MCM3AP: located in, IDA; HDA PMID:16780588
- BLTP3B: located in, IDA; IDA PMID:20163565; IEA
- S100A6: located in, IDA; IDA PMID:19724273
- SERPINB3: is active in, IDA PMID:10956412 | located in, IDA
- PGM2: located in, IDA; IDA PMID:17804405; TAS; IEA
- RAPGEF6: located in, IDA; IDA (part of intestinal epithelial cell) PMID:22797597
- HSP90AA1: is active in, IBA | located in, IDA; NAS PMID:12526792; TAS; IEA
- GYS2 (glycogen synthase 2): is active in, IEA | located in, TAS; ISS
- EXO5: located in, IDA; IDA PMID:23095756; IEA
- GPHN: is active in, IDA PMID:22270318; IBA | located in, IDA; IDA PMID:22270318; ISS; IEA
- ABI1: located in, TAS PMID:9010225; TAS
- AFMID: is active in, IEA | located in, IEA
- IL26: located in, IDA PMID:18483078; NAS PMID:30809226
- HERC5: is active in, IDA PMID:38421872 | located in, TAS
- SYNCRIP (synaptotagmin binding cytoplasmic RNA interacting protein): located in, IDA; IDA PMID:11051545; IDA PMID:19029303
- GSTT1: located in, IDA PMID:8799324; TAS
- ABHD10: located in, IDA (part of liver) PMID:22294686
- TOP2B: located in, IDA PMID:9049244
- SNX3: located in, IDA PMID:9819414; TAS
- CCS: is active in, IDA PMID:24026195 | located in, TAS; IEA
- C2CD2 (C2 calcium dependent domain containing 2): located in, HDA PMID:16780588
- CBS: located in, HDA PMID:16780588; TAS
- COPS5: located in, IDA PMID:20978819; TAS; IEA
- C9orf72: located in, IDA; IDA PMID:37821429
- PCK1 (phosphoenolpyruvate carboxykinase 1): is active in, IBA | located in, IDA PMID:32322062; TAS; IEA
- FMN2: located in, IDA PMID:20082305; IEA
- SQSTM1: is active in, IDA PMID:29343546; IDA PMID:29507397; IDA PMID:37306101 | located in, IDA; TAS PMID:8650207; TAS; IEA
- AASDHPPT: is active in, IBA | located in, IDA PMID:12815048; TAS; IEA
- CHMP2B: located in, IDA (part of neuron) PMID:16041373; TAS; IEA
- PPM1F: is active in, IBA | located in, IDA PMID:11559703; IEA
- ENOX2: located in, TAS PMID:8150545
- UAP1 (UDP-N-acetylglucosamine pyrophosphorylase 1): is active in, IDA PMID:8025165; IBA | located in, IDA; TAS; IEA
- CABP5: located in, IDA PMID:19338761
- AIP: located in, IDA; TAS PMID:14557246; IDA PMID:17329248; TAS; 1 more
- OSR1: located in, ISS (part of lens of camera-type eye; part of lens cortex; part of brain)
- GPS2: located in, IDA PMID:29499132; IEA
- DNAJB1: is active in, IBA | located in, IDA; IDA PMID:21231916; TAS
- PSMB4: is active in, IBA | located in, NAS PMID:12032076; TAS
- GIMAP6 (GTPase, IMAP family member 6): is active in, IBA | located in, IDA PMID:23454188; IEA
- EPM2A: is active in, IEA | located in, IDA PMID:12915448; TAS; IEA
- ANXA8: located in, IDA PMID:18923148
- XBP1: located in, IDA PMID:20348923
- PLA2G4C: is active in, IBA | located in, TAS PMID:10085124
- PDXK: is active in, IBA; IEA | located in, HDA PMID:16780588; TAS; IEA
- HSPH1: is active in, IBA | located in, IDA; IDA PMID:21231916; TAS
- GBP3: located in, IDA PMID:21151871; TAS
- PSMD2: located in, NAS PMID:12032076; TAS
- HMGCLL1 (3-hydroxy-3-methylglutaryl-CoA lyase like 1): is active in, IBA | located in, IDA PMID:22847177; TAS; IEA
- FADD (Fas associated via death domain): located in, IDA; IDA PMID:21785459; TAS
- PLCG1 (phospholipase C gamma 1): located in, IDA PMID:2550068; TAS; IEA
- LSM4: located in, IDA PMID:15905169; TAS
- EIF2AK2: located in, IDA; IDA PMID:26705305; TAS
- MOCS3: located in, IDA PMID:15073332; IDA PMID:22453920; IDA PMID:23593335; TAS; 1 more
- PLSCR1: located in, IDA (part of neutrophil) PMID:17712045

Identifier: GO:0005829
Parent terms: is a cellular anatomical structure; part of cytoplasm
Child terms with annotated genes: phosphopyruvate hydratase complex (4); chaperonin-containing T-complex (11); hemoglobin complex (11); 6-phosphofructokinase complex (3); ribonucleoside-diphosphate reductase complex (3); guanylate cyclase complex, soluble (3); IkappaB kinase complex (8); cytosolic ribosome (122); cytosolic proteasome complex (5); TSC1-TSC2 complex (3); cytosolic aryl hydrocarbon receptor complex (1); apoptosome (3); 6-phosphofructo-2-kinase/fructose-2,6-biphosphatase complex (3); canonical inflammasome complex (17); ER membrane insertion complex (14); Las1 complex (1); ripoptosome (6); presynaptic cytosol (26); postsynaptic cytosol (27); mCRD-mediated mRNA stability complex (5); non-canonical inflammasome complex (1); sulfurtransferase complex (7); GLI-SUFU complex (3)
